neurodevelopmental disorder with dysmorphic facies and thin corpus callosum
Homo sapiens, Alliance of Genome Resources disease annotations

An autosomal dominant intellectual developmental disorder characterized by global developmental delay, impaired intellectual development with poor or absent speech and language, dysmorphic facial features, and corpus callosum abnormalities that has material basis in heterozygous mutation in the SUPT16H gene on chromosome 14q11.2.

Identifier: DOID:0070469
Synonyms: NEDDFAC; SUPT16H-RELATED CONDITION
Parent terms: is a autosomal dominant intellectual developmental disorder; is a Facies; is a Agenesis of Corpus Callosum
Evidence codes: IAGP association of genotype and phenotype; IEA electronic annotation

Associated genes (1):
- SUPT16H (SPT16 homolog, facilitates chromatin remodeling subunit): implicated, IAGP | implicated via orthology, IEA based on dre4 (Dme)
